Phenotype: increased nucleosome occupancy at MCB promoters
Species: Schizosaccharomyces pombe
Database: PomBase single-locus phenotype annotations
Description: A cellular process phenotype observed in the vegetative growth phase of the life cycle in which nucleosome occupancy is greater than normal at promoters containing one or more MluI cell cycle box factor elements (MCBs). Nucleosome occupancy measures the tendency for DNA in a given region to be packaged into nucleosomes.
Identifier: FYPO:0006741
Synonyms: increased nucleosome occupancy at MCB promoter during vegetative growth
Parent terms: is a abnormal nucleosome positioning in euchromatin

Genes whose perturbation gives this phenotype (2):
- rep2 (transcriptional activator MBF subunit Rep2): rep2delta (deletion, Chromatin immunoprecipitation experiment) PMID:31260531
- pht1 (histone H2A.Z-like protein Pht1): pht1delta (deletion, quantitative PCR) PMID:30134042
